MP_ABNORMAL_RESPONSE_TO_EXERCISE
Mus musculus, MSigDB 2026.2.Mm, Mammalian Phenotype Ontology

any anomaly in the physiological changes induced by controlled exercise

Exact source: MP:0012735

Members (7):
- Mylk3 (myosin light chain kinase 3)
- Echs1 (enoyl Coenzyme A hydratase, short chain, 1, mitochondrial)
- Gyg1 (glycogenin 1)
- Ppard (peroxisome proliferator activator receptor delta)
- Uqcc6 (ubiquinol-cytochrome c reductase complex assembly factor 6)
- Dmd (dystrophin, muscular dystrophy)
- Sgcd (sarcoglycan, delta (dystrophin-associated glycoprotein))
